Organism: Homo sapiens
Source: ChEA3 tissue library, prostate
Content: genes co-expressed with the factor in samples of this tissue

Co-expressed genes (300):
CCL27, AC016582.2, SRP54-AS1, HSFY2, CSPG4P5, RP1-37E16.12, RPL23AP51, OR7E12P, WFIKKN2, RP11-303G3.6, AC025263.3, IGKJ2, RP11-15B24.3, RP11-433C9.3, REG3A, RP11-402G3.3, ALPI, RP11-343C2.7, GLUD1P6, PARP4P3, RP11-697N18.3, SIGLEC6, PPP1R2P1, RP5-937E21.8, DEFB109B,
AC055876.1, AC073135.8, CICP6, DEFB131A, RP11-382B18.5, RP11-192I24.1, CSH1, RP11-506K19.1, PFN1P3, GOLGA2P2Y, CLDN34, RP11-481L19.3, ARSLP1, RP11-605P22.1, TMEM247, RP1-172N19.1, RP11-215A19.2, RP11-403P17.5, AC004381.8, RP11-586K12.13, RP11-536C10.20, BMS1P21, RP11-403I13.4, IDI2, SIGLEC22P,
RP11-157L3.6, LDC1P, XX-FW81066F1.2, DEFB109D, PGA5, RP11-1221G12.2, RP13-33H18.1, RP11-407P15.1, GOLGA8M, FAM238A, CTD-2313N18.7, CHST4, OR8T1P, RP11-402G3.5, AC007228.8, CTD-2547E10.6, CSH2, RP11-182J1.14, EEF1DP2, OR6E1P, GS1-600G8.4, CTXN2, RP4-614O4.11, AP005242.1, MRPL35P3,
CTD-2285G11.1, TSSK1B, AC093063.2, SMIM2, TRGV1, ANTXRLP1, RP13-228J13.10, RP11-23J9.6, AC023908.1, RP11-392E22.5, GS1-259H13.13, KRT8P47, RAB40AL, RP11-123K3.4, AC005779.2, RP11-145E5.5, ULK4P1, GS1-124K5.8, RP11-508N22.9, RBMY2BP, BPIFB9P, RP3-370M22.8, PYY2, ANKFN1, TRGV5,
RP13-210D15.4, RP11-885B4.2, RP4-809F18.1, RP11-342A23.1, RP11-727A23.8, SAA2-SAA4, FAM74A3, ANKRD62P1, RP11-236F9.2, RP11-844P9.2, RP11-403F21.4, CTD-2649C14.1, UBE2Q2P6, ABCB1, CD99P1, MISFA, IDSP1, CYP4A26P, RP11-77K12.5, OR2A1, RP11-474N8.9, IGKJ1, RP11-100G15.10, IL21, RP11-23J9.7,
ADGRG3, AC000095.12, ENPP7P3, RP11-536C10.12, AC010642.2, ENDOU, RP11-795F19.5, AL365273.1, ENPP7P1, RP11-212P7.1, AP002884.2, MRPL42P4, OR7E101P, BMS1P3, OR5BT1P, RP11-369J21.13, SPDYE18, ENPP7P7, AC090774.2, RP11-529H20.3, RP11-64D22.5, INHCAP, RP11-505K9.4, GPR79P, RP11-727A23.1,
FGF10, ESRRAP2, RP13-210D15.9, BCRP7, RP11-193F5.4, CAPN3, OR5E1P, RP11-141C7.5, RP11-404P21.9, ZNF705A, KLF17P2, NKAPP1, FAM187B2P, PPP1R2P4, RPSAP41, ANKRD18CP, UBE2Q2P11, C5orf67, ULK4P2, CLCP1, MALRD1, BMS1P7, FIGNL2, FAM86KP, UBE2Q2P16,
ATXN3L, HCG27, RFPL1, TRDC, CCDC175, PRSS51, GOLGA8O, OR9K1P, CCDC33, PTP4A1P6, LGALS17A, SMURF2P1, FAM90A2P, DMBT1, SPTLC1P1, ACOT6, C3orf85, RP11-100G15.12, RP11-741G21.1, LINC00674, PGBD4P3, RP11-1223D19.1, TBC1D26, RP11-69H7.2, RP11-343C2.9,
TCP10L, NME2P1, DEFB109A, RP11-81A22.5, CYP2G1P, RP11-98L5.5, ZNF512, PCBP2, CTD-2666L21.1, CDX1, MIPEPP3, MTTP, ACKR5, LILRA4, RP11-330M2.4, TSSK2, SLC6A21P, RPL13P6, DASS-23B5.1, PKD1L3, HMGN2P27, ATE1OSP, MOXD2P, ZCCHC18, CADM3,
GRIFIN, OR52V1P, PTCHD3P1, IMPA1P1, CSPG4P13, FDPSP7, KCNE5, ENPP7P4, TSGA13, MRPS31P4, CYP4F24P, CTB-161M19.2, RP11-113C12.4, RP11-401E9.3, OR5BK1P, UGT2A3, AC093724.2, RP11-214K3.25, CICP4, RP11-834C11.7, VPS11, RP11-119D9.4, SULT1A3, TEX21P, REP15,
RNF186, FAM86FP, RP11-73B2.6, RPL23AP11, LGALS9DP, CR848007.2, CTD-2104P17.1, NINJ2, GUCY2C, GPR65, AGAP13P, TCAF2P1, IFITM4P, OR5AH1P, CHMP4A, RP11-346J10.2, SIGLEC14, SULT1A2, OR7E126P, NR2E3, GCSHP3, NRN1L, RP11-340E6.1, CLEC19A, PDE4DIPP4,
KIZ, PIK3R6, EEF1DP7, RAB28P5, RP11-266K4.1, GS1-114I9.3, CLEC20A, KRT18P12, MGAM2, GIMD1, RP11-551L14.8, RP11-106M3.2, OR52H2P, RP11-166N6.3, LA16C-306E5.2, RP11-848P1.9, CTXND1, ENPP7P2, PPP2R2D, RP11-65B7.2, ZBTB32, OR10AB1P, CELF6, LA16C-60G3.6, WASHC2FP

Transcription factor: ZFP92 (ZFP92 zinc finger protein)
